Gene set: Frontotemporal Dementia
Species: Homo sapiens
Database: Enrichr library GeDiPNet 2023
Set type: genes associated with a disease
Resource: http://gedipnet.bicnirrh.res.in/

Genes (38):
ATP9B, BTNL2, C9orf72, CEP131, CHCHD10, CHMP2B, COL28A1, DCTN1, FUS, GFRA2, GRN, HLA-DRB9, HNRNPA1, HNRNPA2B1, LINC01867, MAPT, MEF2C, NDUFAF8, NDUFS1, PLA2G6, POFUT3, PRKAR1B, PSEN1, RAB38, SIGMAR1,
SQSTM1, ST18, TARDBP, TBK1, TEPSIN, TMEM106B, TNIK, TREM2, TSBP1-AS1, UBQLN2, VCP, WASHC5, ZFYVE26
